Cell type: Mesenchymal stem cell, Adipose tissue
Species: Homo sapiens
Database: CellMarker 2.0
Cell Ontology: CL:0000134
Papers: Defining stem and progenitor cells within adipose tissue. Stem cells and development 2008 (PMID 18597617) | Expression of liver-specific markers in naive adipose-derived mesenchymal stem cells. Liver international : official journal of the International Association for the Study of the Liver 2009 (PMID 19515222) | Tissue distribution of mesenchymal stem cell marker Stro-1. Stem cells and development 2011 (PMID 21208041) | Differentiation of human adipose-derived stem cells into fat involves reactive oxygen species and Forkhead box O1 mediated upregulation of antioxidant enzymes. Stem cells and development 2012 (PMID 23025577) | Commonly used mesenchymal stem cell markers and tracking labels: Limitations and challenges. Histology and histopathology 2013 (PMID 23588700) | Isolation of adipose tissue mesenchymal stem cells without tissue destruction: a non-enzymatic method. Tissue & cell 2013 (PMID 24321269) | Purification of human adipose-derived stem cells from fat tissues using PLGA/silk screen hybrid membranes. Biomaterials 2014 (PMID 24565521) | The effect of dimethyl sulfoxide on hepatic differentiation of mesenchymal stem cells. Artificial cells, nanomedicine, and biotechnology 2014 (PMID 24978442)
Tissue: Adipose tissue
Condition: normal

Marker genes (33):
- ALCAM (activated leukocyte cell adhesion molecule): reported as CD166; company (PMID )
- ANPEP (alanyl aminopeptidase, membrane): reported as CD13; company (PMID )
- CD14 (CD14 molecule): experiment (PMID 28334693)
- CD19 (CD19 molecule): company (PMID )
- CD34 (CD34 molecule): company (PMID ); experiment (PMID 19515222, 23588700, 24321269, 24978442, 28334693)
- CD44 (CD44 molecule (IN blood group)): company (PMID ); experiment (PMID 19515222, 23025577, 24321269, 24565521, 24978442, 28055225, 28334693)
- CD70 (CD70 molecule): experiment (PMID 23588700)
- ENG (endoglin): company (PMID ); experiment (PMID 19515222, 23025577, 23588700, 24321269, 24978442, 28334693, 28545230, 32240964)
- ERBB2 (erb-b2 receptor tyrosine kinase 2): reported as CD340; company (PMID )
- ITGA4 (integrin subunit alpha 4): company (PMID )
- ITGA5 (integrin subunit alpha 5): reported as CD49e; company (PMID )
- ITGAV (integrin subunit alpha V): reported as CD51; company (PMID )
- ITGB1 (integrin subunit beta 1): reported as CD29; company (PMID ); experiment (PMID 19515222, 23025577, 28055225, 28334693)
- KIT (KIT proto-oncogene, receptor tyrosine kinase): reported as CD117; company (PMID )
- Ly6A/E: company (PMID )
- MME (membrane metalloendopeptidase): reported as CD10; company (PMID )
- NANOG (Nanog homeobox): experiment (PMID 28545230, 29979972)
- NCAM1 (neural cell adhesion molecule 1): reported as CD56; company (PMID )
- NGFR (nerve growth factor receptor): reported as CD271; company (PMID )
- NT5E (5'-nucleotidase ecto): reported as CD73; company (PMID ); experiment (PMID 23025577, 24565521, 24978442, 28334693, 32240964)
- PDGFRB (platelet derived growth factor receptor beta): company (PMID )
- PECAM1 (platelet and endothelial cell adhesion molecule 1): reported as CD31; company (PMID ); experiment (PMID 23025577, 24978442)
- POU5F1 (POU class 5 homeobox 1): reported as OCT4; experiment (PMID 28545230, 29979972)
- PTPRC (protein tyrosine phosphatase receptor type C): reported as CD45; company (PMID ); experiment (PMID 23025577, 24321269, 24978442, 28334693)
- SOX2 (SRY-box transcription factor 2): experiment (PMID 28545230)
- SSEA-4: experiment (PMID 29979972)
- STRO-1: experiment (PMID 18597617, 21208041)
- TFRC (transferrin receptor): reported as CD71; company (PMID )
- THY1 (Thy-1 cell surface antigen): reported as CD90; company (PMID ); experiment (PMID 19515222, 23025577, 23588700, 24565521, 24978442, 28055225, 28334693, 28545230, 32240964)
- TNFRSF1A (TNF receptor superfamily member 1A): reported as CD120a; company (PMID )
- TRA-1-60: experiment (PMID 29979972)
- TRA-1-81: experiment (PMID 29979972)
- VCAM1 (vascular cell adhesion molecule 1): reported as CD106; company (PMID )
